condensed chromosome, centromeric region
Nakaseomyces glabratus CBS 138, Gene Ontology annotations

The region of a condensed chromosome that includes the centromere and associated proteins, including the kinetochore. In monocentric chromosomes, this region corresponds to a single area of the chromosome, whereas in holocentric chromosomes, it is evenly distributed along the chromosome.

Identifier: GO:0000779
Synonyms: condensed chromosome, centric region
Parent terms: is a chromosome, centromeric region; part of condensed chromosome
Child terms with annotated genes: kinetochore (15)
Aspect: cellular component
Evidence codes: IEA electronic annotation

Genes annotated directly: located in, IEA (5):
CAGL0D02684g, CAGL0B02673g, CAGL0H02805g, CAGL0E06182g, CAGL0F02079g

Further genes annotated to more specific terms (12):
CAGL0I07029g CAGL0M07898g CAGL0I08899g MIF2 CAGL0J11638g CAGL0D05258g CAGL0C03135g NUF2 CAGL0F01397g CAGL0I09064g KAR3 CAGL0E05720g
